Organism: Homo sapiens
Source: Enrichr library ProteomicsDB 2020
Set type: proteins with high abundance in a cell line or tissue by mass spectrometry
Resource: https://www.proteomicsdb.org/

Genes (513):
ABCC3, ABHD11, ABHD14B, ACAA1, ACAA2, ACADS, ACAT1, ACAT2, ACBD5, ACO1, ACOT11, ACOX1, ACP6, ACSF2, ACSL5, ACSM3, ACSS2, ACY1, ADAP1, ADAT1, ADCK5, AGMAT, AHDC1, AJUBA, AK3,
AKAP1, AKR1B10, AKR7A2, AKR7A3, ALDH18A1, ALDH1B1, ALDH6A1, ALDOC, AMACR, ANKRD22, ANKRD35, ANKS4B, ANO10, ANXA11, ANXA4, APLP2, APTX, ARFIP1, ARG2, ARHGAP32, ARHGAP39, ARHGEF10L, ARHGEF40, ARHGEF5, ARID4A,
ARID5B, ARRDC1, ASL, ASS1, ATG2A, ATP1A1, ATP1B1, ATP8B1, ATP9A, BAG2, BAIAP2L1, BARD1, BCL2L15, BKGD, BLTP3B, BOLA2B, BPHL, BPNT1, BSPRY, BTD, C1GALT1C1, C1orf116, C8orf82, C9orf40, CA13,
CAB39L, CAMSAP3, CAPG, CAPN5, CASK, CBFA2T2, CBR4, CCDC85C, CDC42BPB, CDC50B, CDH1, CDH17, CEACAM1, CEACAM5, CEACAM6, CES2, CHCHD10, CHDH, CHMP4C, CKB, CKMT1B, CLDN3, CLDN4, CLINT1, CLMN,
CLN3, CMAS, CMBL, CMPK1, CNNM4, COBL, COBLL1, COQ5, COQ7, COX16, COX20, COX6A1, COXFA4L3, CPS1, CPT1A, CRTC1, CRYL1, CSPP1, CSTB, CTNNA1, CTNNB1, CTNND1, CTSS, CXADR, CYB5B,
CYP2S1, DAB2, DBI, DCTPP1, DDAH1, DDC, DDR1, DENND4C, DGKH, DHCR7, DHRS11, DHRS13, DHRS3, DHRSX, DIAPH2, DIP2A, DLAT, DLG1, DLG3, DLST, DMD, DNAJC25, DNM2, DOCK6, DPEP1,
DTD2, DYNC1LI2, DYNLT3, EBAG9, EEPD1, EHHADH, EI24, ELF3, ELMO3, ENTPD5, EPB41L1, EPB41L4B, EPB41L5, EPC1, EPCAM, EPHB2, EPS8, EPS8L3, ERBB3, ERG28, ERMP1, ERO1A, ETHE1, EVI5, EXOC6,
FAAH, FAAP100, FABP1, FABP5, FAM168A, FARP2, FBXL15, FBXL8, FBXO11, FCER1G, FCGRT, FDPS, FERMT1, FHIP1A, FHIP1B, FITM2, FLVCR1, FSD1L, FUCA2, FUT4, FXYD3, GAB1, GALM, GALNT12, GALNT4,
GALNT6, GATC, GDAP1, GDF15, GDPD3, GET1, GFPT1, GGCT, GGH, GIPC1, GIPC2, GLCE, GLOD4, GLRX5, GMDS, GMPR2, GNE, GNPTAB, GOLM1, GPA33, GPD1L, GPSM2, GPT2, GPX2, GSKIP,
GTF2IRD1, HAAO, HACL2, HADH, HDAC8, HDDC3, HDHD3, HEPH, HIBADH, HINT2, HMGCS2, HMOX1, HNF4A, HNMT, HOOK1, HSD11B2, HSP90AA5P, HYI, ICA1, IDH1, IREB2, ITFG1, ITGA2, ITGB8, ITPKC,
KANK1, KBTBD11, KDM6A, KHK, KIAA1217, KIF13A, KIF13B, KLC4, KLF5, KRT20, KRT79, KRTCAP3, LAMTOR3, LARP6, LETMD1, LGALS3, LGALS4, LIMA1, LLGL2, LMBRD1, LMO7, LMTK2, LPIN2, LPIN3, LRRC1,
LSR, LSS, LYST, MACC1, MACROD1, MAOA, MAPK13, MAPK3, MAPRE3, MARS2, MARVELD3, MBOAT1, MCTP2, MCU, ME1, ME3, MGST1, MKRN1, MLX, MLXIP, MMAB, MPP7, MPST, MPZL1, MPZL2,
MSMO1, MST1R, MTRF1L, MUC1, MUC13, MVD, MVP, MYH14, MYO15B, MYO1A, MYO1D, MYO5B, MYO7B, NAA38, NAMPT, NANS, NAXD, NBEAL1, NCOA6, NDEL1, NDFIP2, NDRG1, NDRG2, NDUFAF6, NEBL,
NEDD4, NEK3, NEO1, NEU1, NFAT5, NGEF, NGRN, NHLRC3, NHSL3, NMNAT3, NPEPL1, NUDT14, NUDT15, OPLAH, ORMDL3, OS9, OSBPL2, OXR1, P2RX4, PACS2, PAFAH1B2, PAK1, PALM3, PANK1, PARP4,
PBLD, PCCA, PCCB, PCK2, PCMTD1, PDCD6IP, PDXDC1, PDXK, PDZD11, PDZD8, PEPD, PFKFB2, PFKFB4, PGLS, PGRMC1, PHF12, PHF21A, PHLDB1, PHYH, PIGN, PIGO, PIK3C2B, PIK3C3, PKP2, PLBD1,
PLCD1, PLCD3, PLEK2, PLEKHA1, PLEKHA6, PLEKHA7, PLIN2, PLP2, PLS1, PLXNA2, PLXNB1, PM20D2, PNMA2, PNPO, POF1B, POLI, POLR1D, POMP, PPCDC, PPM1H, PPP1R13B, PPP1R14C, PPP1R1B, PRDX5, PRKAB1,
PRR15, PRSS8, PRTFDC1, PTRH1, PTRHD1, PTS, QPCT, QPRT, RAB20, RAB6A, RAVER2, REPIN1, REPS2, REST, RGL2, RHPN2, RILP, RMDN2, RNF170, RUNDC1, S100A14, S100A6, SCAP, SCLY, SDC1,
SDC4, SDCBP2, SDHAF2, SELENBP1, SENP6, SERINC1, SERINC3, SERINC5, SFXN4, SFXN5, SH3D19, SHMT1, SIGMAR1, SIK2, SIRT6, SLC12A2, SLC17A5, SLC26A6, SLC67A1, SLC9A8, SNX7, SORBS1, SOWAHC, SOX9, SPHK2,
SPINT2, SPR, SRI, SS18L2, ST14, STAP2, STEAP2, STX3, STXBP6, SULT1A3, SULT2B1, SUMO3, TACC2, TARBP1, TAX1BP3, TBC1D4, TCEA3, TECR, TGFBR2, THEM6, TJP3, TM9SF2, TMCC1, TMEM106B, TMEM120A,
TMEM123, TMEM128, TMEM135, TMEM161A, TMEM168, TMEM184C, TMEM59, TMSB4X, TMT1A, TMT1B, TMUB2, TNRC18, TPCN1, TPRN, TRERF1, TRIM2, TRPM4, TSLIG3C, TSPAN6, TSPAN8, TST, TSTD1, TTC21B, UAP1L1, UNC13B,
USP54, VIL1, WASH6P, WIPF2, XYLB, YIPF6, YY1AP1, ZBTB2, ZDHHC20, ZDHHC6, ZKSCAN1, ZNF703, ZNF773

Gene list: Colon C75 PDB:200067 C75 CRC65
